Organism: Saccharomyces cerevisiae S288C
Source: Saccharomyces Genome Database phenotype annotations

Genes whose perturbation gives this phenotype (4):
- TRM7 (tRNA methyltransferase TRM7): null, classical genetics, increased sensitivity to chronic acetic acid induced oxidative stress PMID:32053677
- TRM13 (tRNA:m4X modification enzyme): null, classical genetics, increased sensitivity to chronic acetic acid induced oxidative stress PMID:32053677; null, classical genetics, significant decrease in colony formation after acute exposure to acetic acid induced oxidative stres PMID:32053677
- TRM3 (tRNA (guanosine(18)-2'-O)-methyltransferase): null, classical genetics, increased sensitivity to chronic acetic acid induced oxidative stress PMID:32053677; null, classical genetics, significant decrease in colony formation after acute exposure to acetic acid induced oxidative stres PMID:32053677
- TRM44 (tRNA (uracil) methyltransferase): null, classical genetics, increased sensitivity to chronic acetic acid induced oxidative stress PMID:32053677

Phenotype: oxidative stress resistance: decreased (acetic acid)
Parent terms: is a oxidative stress resistance: decreased
